Organism: Rattus norvegicus
Source: Gene Ontology annotations
Aspect: biological process
Evidence codes: IEA electronic annotation; ISO sequence orthology

Genes annotated directly (5):
- Fermt1 (FERM domain containing kindlin 1): involved in, IEA; ISO
- Mir221 (microRNA 221): involved in, ISO
- Fermt2 (FERM domain containing kindlin 2): involved in, IEA; ISO
- Mtor (mechanistic target of rapamycin kinase): involved in, ISO
- Rreb1 (ras responsive element binding protein 1): involved in, IEA; ISO

GO term: positive regulation of wound healing, spreading of epidermal cells
Any process that activates or increases the frequency, rate or extent of wound healing, spreading of epidermal cells.
Identifier: GO:1903691
Synonyms: up regulation of wound healing, spreading of epidermal cells; up-regulation of wound healing, spreading of epidermal cells; upregulation of wound healing, spreading of epidermal cells
Parent terms: is a positive regulation of cell migration; is a positive regulation of wound healing; is a regulation of wound healing, spreading of epidermal cells
Regulates: positively regulates wound healing, spreading of epidermal cells
